Organism: Homo sapiens
Source: Harmonizome dataset BioGPS Cell Line Gene Expression Profiles
Set type: cell line
Association: gene-cell line associations by differential expression of gene across cell lines
Measurement: gene expression by microarray

High expression (577):
SLC35F6, RORA, LY6G6D, CTDSPL, CYP2J2, PPP3R1, BMP4, GDPD3, LRRC37A4P, KCNV1, IL33, SLC6A6, GINS4, RASSF7, VILL, PARM1, ARHGAP32, PAFAH1B2, CRTAM, ENTPD3, TNNC1, CDX2, DNAJC17, CRYBG2, SRBD1,
HOXB9, EPS8L2, ACAA2, ALDH1B1, SPRED2, IFT25, SLC12A2, LRRC42, PITX2, ARHGAP35, STXBP2, SATB2, RAX, CEP76, MISP, CSTF3, EREG, ZNF324, UGP2, CTBP2, B4GALT1, SLC1A1, SMU1, GCC2, PEX13,
PKP3, COPS7B, INAVA, RNF126P1, ACAA1, PRSS22, CDH1, KLK6, SPINT1, IL22RA1, OLR1, ERN1, CASP2, PKP2, SYMPK, HOXA7, ABCB8, TNS4, STK17B, PF4, GCHFR, IL20RA, FANCC, HOXA11, CST7,
CARD14, LGR5, CNNM3, DTX2, EFCAB14, KHSRP, SLC7A8, ERO1A, TADA2A, NFX1, MAPK8, TWSG1, PERP, RBMS2, TNFSF15, ST14, RAD51, FAT1, RPL41, PPP2R2D, FUCA1, FOCAD, STRN3, ACVR2A, MSX2,
NUDT15, SET, APOBEC3B, RNF25, GTF2F1, KCTD17, MTA2, MOCOS, RNF43, MLLT3, CLIC5, PRRG2, PAK1, PPFIBP2, SLC6A20, RASSF9, GLB1L2, TINAGL1, OSGEP, CXCL5, MST1R, RARG, MYOZ1, GPR35, HIPK3,
CLDN7, TONSL, CHML, CDC25C, VRK2, PGAP2, GMIP, MORC4, TALDO1, TSSC4, IPO7, PKNOX1, CCT4, USP47, SPTLC2, RTL10, CEBPZ, PCCA, HNRNPF, SLC7A1, ATP2C1, NAA35, MYO6, TJP1, UGGT1,
NR2F2, PTBP3, RRM1, HMGCS1, CCDC6, MMP15, COQ7, VPS33A, NABP2, CMAS, ABCE1, VSIG10, FOXA1, EHMT1, DLG3, MFHAS1, PRICKLE3, PRRG4, ESRP2, ALPP, LPAR2, IL1RN, INCENP, TRIP11, KIT,
AGR2, PRSS8, ZNF142, THRAP3, KLK7, INPP5B, S100A14, KRT20, C4BPB, VIPR1, KLK1, PYCR3, LSR, PSMD1, ROCK2, DCAF15, XPO1, SLC27A2, LAD1, HAT1, GALC, TLR2, C10orf95, MAP3K9, HSD17B7,
FBXL6, B3GNT2, ADAM15, CCRL2, TNK1, CCNO, TET3, SYNCRIP, STX17, VDR, RCC1, ELF1, EPB41L2, TST, KIF1B, NUP98, CPAP, LIG3, KDELR1, HIP1, ABHD6, QRSL1, PPP2R2A, DNAJC3, NFKBIE,
PRKAR2A, AREG, TCF7L2, AKT2, TPP2, AP1S1, XPNPEP3, HOXA6, ATP6V0A2, TTC9, CCDC68, BET1L, GGT1, POF1B, TMPRSS2, KLK10, HPSE, CBX2, TSPAN8, ZNF215, MGAT4A, NLRP2, TBX3, IFT88, SNTB1,
CHMP2B, NUP50, SCNN1A, RAB27B, C12orf43, MTUS1, PLPBP, MRPL17, WEE1, CAPRIN1, PRPF40A, CLDN4, PTCH1, AFTPH, AP2B1, GSTM3, ALG12, EHMT2, ARFIP2, TSN, SLC25A10, UBE2K, ARHGEF16, PPL, PUS1,
HNRNPK, RRM2, SENP2, RPL12, TLE3, SLC25A22, OLA1, PCBP1, WBP4, RAB35, CNOT3, MVK, CDK9, LRRC1, HOXB6, TXNL1, CAPN1, DNM2, INTS5, GSTM4, CCDC186, SLC44A4, SMPDL3B, MB, TAF6L,
NT5DC3, PAK6, H1-4, AMPD3, PRSS16, PRSS2, RAB25, ENTREP2, GGTLC1, FBP1, EPHA1, PIK3C2B, ITGA9, EPHB6, CDH17, HERC6, POU2F1, FUT1, ARHGAP28, LIPG, TJP3, PIGO, MCM4, SH2D3A, CTAGE9,
KLF3, BORCS6, ADD3, HOXB3, ABI2, SHMT1, MSH2, PROSER1, MAP1S, TMEM260, EIF4A3, AGAP1, ZNF200, KHK, ARAP1, TMED2, GPN2, HNRNPAB, FZR1, GPX4, RAB8B, PCLAF, INTS1, CBX4, HOXA10,
ALPG, RSL1D1, CTDP1, EXPH5, ZDHHC3, TYRO3, NUTF2, PPDPF, CASK, GATA6, LARP4B, HSPA14, WDR7, OCLN, LGALS8, H2AX, BSPRY, GAN, STX3, GABPA, XK, HDHD3, TSPAN1, GRHL2, TRIM15,
FUT4, TFF3, EPS8L3, SPINK4, ATP2C2, PRR15L, CR2, SCEL, SLC37A1, PRSS3, ARHGEF26, SNAPC2, ERCC2, MED16, PLEKHG6, TMEM131L, TRRAP, GALNT6, NUP88, MAIP1, JAG2, MUC5AC, HIRA, AXIN1, AGPS,
EPCAM, DUSP6, SLC12A9, CHPF, PPP2CA, NMU, P2RX4, ATR, PPID, SLC25A4, NFU1, TMEM259, NAGA, APEX2, SNRNP40, BZW2, ETS2, ARHGEF12, MKLN1, AAGAB, RAB11B, ZC3H15, CNOT7, EML4, ACOX1,
GSR, GPRIN2, PGD, ARID1A, GALNT12, PLEKHG3, MOGS, PAPSS1, GPSM2, EIF4EBP2, PAQR4, EIF4G1, HNRNPL, HOXB5, RPAP2, F2RL1, MIPEP, HPF1, MFN2, CASP3, TGFBRAP1, ERG28, SH3GLB2, ZW10, SELENBP1,
SH3GL2, OLFML3, SLC7A7, SULT2B1, EHF, ABCB1, C1orf116, FGFBP1, PGGT1B, ZNF165, TLR3, B3GNT3, NFAT5, GJB3, EIF5A, GPR135, MGMT, SRRM1, PPIB, PCP4, SLC75A1, TFDP1, SUCLA2, SLC25A28, ADGRE5,
ANKEF1, ARHGEF3, PNO1, CNOT9, SUPT4H1, ROCK1, ENDOD1, HMGB1, ELP4, BAG4, VPS54, SAV1, RAB20, ASPSCR1, TAF10, CYB5A, EDC3, B9D1, RRP8, PPA2, TRAF4, PRRC1, PTPRU, MRPL3, DCAKD,
RHOD, ATP5F1D, SOX9, ZCCHC2, KRT8P12, EPRS1, MTPAP, TMPO, VARS1, HNRNPU, SFXN1, MLH3, GALK1, ACTR2, FKBP8, PRKRA, ACBD4, RHOBTB3, SPTBN1, TAX1BP1, PRDM2, KLF5, DIAPH1, TGFA, TBL3,
ABLIM1, NR2F6, SRSF6, CDS1, CHRNA5, BATF, TOM1L2, CLDN3, IRF5, TRPM2, CORO1A, OR7E14P, PIGL, RPS6KA4, SLC5A2, SFN, CFTR, MPHOSPH10, YAP1, CPOX, HMGB3P1, NAB2, PRPF4, SIGMAR1, MAPK13,
TMC6, RBM25, SHB, ZNF652, CALML5, MEX3D, PRR5, MKNK1, SRSF9, LIMS1, UBE2E1, OAS3, FUT2, NSD2, GATB, ID2, SERPINB1, TRIM28, CWF19L1, RBM47, SBNO1, SLC16A1, PSMD3, WFS1, RAPGEF5,
PPP5C, ITGB4

Low expression (390):
TSPAN3, AAR2, ARHGEF9, SEC31A, UBOX5, INTS11, ZHX3, UBTD1, POFUT2, FNBP1, SLC1A7, ELOVL5, C3AR1, GABBR2, NDUFC2, USP6, FCGRT, FBXL4, ETV7, CRYAA, GRAMD4, MPPE1, PRMT2, MSH6, USP24,
PRPS1, PTMS, TUBA1A, SUSD6, TTR, ZC3H7A, PCDHGA1, HARS2, B3GNT1, PMPCB, ZNF302, COPZ2, ZNF432, PIGT, RTL8C, SOS2, FAM13B, PPOX, REM1, OR7A5, CTSK, CBS, MT3, GPATCH3, ARHGAP33,
FGD1, KIR2DL2, B2M, NINL, SLC2A9, MICU1, ZBED8, HLTF, RAB11FIP5, GRK5, ITSN2, DECR2, NDRG2, MAP7D1, SLC30A3, ADCY9, DKFZP586I1420, PPM1F, RHOT1, FADS1, MAGEH1, SUN1, DBN1, NPLOC4, TMEM183A,
DNAJC13, ATG2A, AOPEP, ZNF79, EMP3, RHEB, SUGP2, TEX2, RAB7A, CYTH1, TP53TG1, LRCH3, TSPAN31, ST3GAL1, IFNGR2, QKI, STK10, LRIG1, PZP, NECAB3, GPA33, DGKG, CPA2, USP32, KDM5B,
SEMA4C, SIRT2, VIM, PHF21A, GPD1, HHAT, NR3C1, PPP1R3C, PSME3IP1, BNIP3, TXNRD2, ENG, RUSC2, EVC, NDE1, IFT81, FBP2, SEPTIN7, ARFGAP1, PDE7B, DHX40, EEF1AKMT3, SGCE, FARS2, TFEB,
KIFAP3, C8ORF60, MECP2, GDI1, EIF1B, DGCR5, PRDM5, STXBP1, VAT1, FSTL3, UBA2, CHST10, RAB32, CLCN7, CCDC28B, ZNF304, DUSP11, SCMH1, DIXDC1, KCNN4, MAP3K12, TSHZ2, SLC35A1, SLC35G2, BSDC1,
KDM6B, SCFD1, CDC73, KATNA1, NDUFA5, AGFG2, GEMIN8, ALK, IFT46, RNF5, CLINT1, JARID2, FTO, CCDC92, HLA-DRB6, WASF1, SNAPC5, ARMCX1, RIT1, PCDHGA10, MRC2, ATAD2B, ZNF512B, NCBP2, IFIT2,
ASCL1, GBP2, TRIM45, KRT15, CHPF2, ADORA1, NDST1, TM2D1, RUFY1, ECE1, SKIC3, KDM8, CCPG1, APOE, IMPA1, PEPD, ALAD, GNA12, ANAPC13, ZBTB40, MLLT11, MFSD1, ZMIZ1, LARS1, SLC17A9,
EMC3, ACTG2, CALD1, DET1, ELMO2, FICD, ASB1, PHLDA3, SESN1, PSMD2, ARL4D, PSAP, PI3, ASAP1, GOLGA8H, MNS1, ZNF467, AHCYL2, RRN3, SMARCA1, AAMDC, MTCH1, RCC1L, MEAF6, BSN,
CMPK1, TMEM131, DUSP22, KCND1, C5orf15, ZKSCAN4, GON4L, STEEP1, FERMT2, ZFYVE26, GSDME, TAAR2, ARHGEF10, UBE2L6, EXOC1, CTSF, ATP2B4, YEATS2, CROT, ZDHHC4, DEGS1, DNAJB2, PIP4K2C, IRAK1, ITGB3,
PECR, MEIS1, KBTBD11, PPP1R12B, CSDC2, SPOCK2, MXRA7, CYB5R1, AKR1B1, ATG14, DCAF17, TMED9, MICAL3, SYDE1, NEU3, CHST1, SH3BGRL, LAPTM4B, TOGARAM1, LAGE3, FBXL7, ZCCHC24, PRKCA, COL6A1, RARRES1,
IFT140, STAT5B, BBS9, PARP3, SCPEP1, MPDZ, RIPOR1, PPM1E, TRAPPC14, VKORC1, FTSJ1, ANTXR1, SIK2, JCAD, RNF114, PLAC1, SPSB1, FMO4, POMGNT1, STAG3L4, WDR44, PLCG1, SH2B1, AP1S2, PRPSAP1,
OXTR, BGN, ENO2, ENOX1, LOC51145, MXD4, OBSL1, HPN, MARF1, KRTAP5-8, DVL3, SEC31B, DRAM1, SYNGR1, SCAMP5, FSTL1, COL6A3, MFF, ITGAE, LGMN, FHOD3, CDYL, GIMAP5, AKT3, HLX,
UBE2D2, DPY19L2P2, TCP11, PEG10, KIF5C, PCDHB12, RASA1, DOLK, PPP2R5B, AMPD2, PFDN4, PPP2R3A, RSU1, SNX19, KRT75, TMPRSS4, PARVB, FZD4, SSTR4, WWTR1, PIGZ, DLEU1, FBXL2, UAP1L1, POLR2B,
GFOD3P, ZNF337, DYRK1B, PRP4K, PEX19, GNPAT, PFDN2, PSG7, SHFL, ITSN1, ATG4B, CPQ, RBMS1, NEFM, SPAG16, SOX10, RGS19, CUX1, LHFPL2, SH3GL3, HSD3B2, KIAA1549L, SAMD9, FAM234B, TMEM204,
CAPN3, TPST1, ARMCX6, BBS1, PMVK, TM7SF3, ORAI2, STRADA, MCAM, PPARD, LMAN2L, HIVEP1, CDK5RAP2, PEX11A, SNHG32

Gene list: DLD1
Human colon adenocarcinoma established from a colorectal adenocarcinoma. (BRENDA Tissue and Enzyme Source Ontology, BTO_0000391)
